DA5
Caenorhabditis elegans, Alliance of Genome Resources curated wild-type expression

Ventral cord motor neurons, innervate dorsal muscles

Identifier: WBbt:0004863
Parent terms: is a DA neuron; is a ventral cord neuron

Genes expressed here (37):
- ace-2 (Carboxylic ester hydrolase): (Nematoda Life Stage, in situ reporter) PMID:26705699
- acr-2 (Acetylcholine receptor subunit beta-type acr-2): (Nematoda Life Stage, in situ reporter) PMID:33378642
- ceh-100 (Homeobox domain-containing protein): (L4 larva Ce, expression assay) PMID:32814896
- ceh-13 (Homeobox protein ceh-13): (L4 larva Ce, in situ reporter) PMID:32814896
- ceh-18 (Homeobox protein ceh-18;POU domain protein): (L4 larva Ce, in situ reporter) PMID:32814896
- ceh-20 (Homeobox protein ceh-20): (L4 larva Ce, expression assay) PMID:32814896
- ceh-21 (Homeobox protein ceh-21): (L4 larva Ce, in situ reporter) PMID:32814896
- ceh-30 (Homeobox protein ceh-30): (L4 larva Ce, in situ reporter) PMID:32814896
- ceh-38 (Homeobox protein ceh-38;One cut domain family member): (L4 larva Ce, in situ reporter) PMID:32814896
- ceh-39 (Homeobox protein ceh-39): (L4 larva Ce, in situ reporter) PMID:32814896
- ceh-41 (Homeobox domain-containing protein): (L4 larva Ce, in situ reporter) PMID:32814896
- ceh-44 (Homeobox protein cut-like ceh-44): (L4 larva Ce, expression assay) PMID:32814896
- ceh-48 (One cut domain family member): (L4 larva Ce, in situ reporter) PMID:32814896
- ceh-58 (Homeobox domain-containing protein): (L4 larva Ce, expression assay) PMID:32814896
- ceh-74 (Homeobox domain-containing protein): (L4 larva Ce, in situ reporter) PMID:32814896
- ceh-82 (Homeobox domain-containing protein): (L4 larva Ce, in situ reporter) PMID:32814896
- ceh-88 (Homeobox domain-containing protein): (L4 larva Ce, in situ reporter) PMID:32814896
- ceh-89 (Homeodomain-only protein): (L4 larva Ce, expression assay) PMID:32814896
- cfi-1 (AT-rich interactive domain-containing protein cfi-1): (Nematoda Life Stage, in situ reporter) PMID:28677525
- cho-1 (High-affinity choline transporter 1): (Nematoda Life Stage, in situ reporter) PMID:26705699
- cnd-1 (Neurogenic differentiation factor 1): (Nematoda Life Stage, in situ reporter) PMID:32601060
- coq-8 (Atypical kinase coq-8, mitochondrial): (Nematoda Life Stage, in situ reporter) PMID:16412698
- crim-1 (Cysteine-rich motor neuron 1 protein;Cysteine-rich motor neuron 1 protein-like): (Nematoda Life Stage, in situ reporter) PMID:17869238
- dbl-1 (Protein dbl-1): (Nematoda Life Stage, in situ reporter) PMID:9847238
- exc-7 (RRM domain-containing protein): (newly molted young adult hermaphrodite Ce, expression assay) PMID:32550450
- lin-39 (Homeobox protein lin-39): (Nematoda Life Stage, expression assay) PMID:31902393; (L4 larva Ce, in situ reporter) PMID:32814896; 1 more
- lin-41 (Protein lin-41): (Nematoda Life Stage, expression assay) PMID:35622497
- mab-5 (Homeobox protein mab-5): (Nematoda Life Stage, in situ reporter) PMID:35226663; (L4 larva Ce, in situ reporter) PMID:32814896
- nsy-7 (Transcription factor nsy-7): (L4 larva Ce, in situ reporter) PMID:32814896
- unc-129 (BMP-like protein unc-129): (adult Ce, in situ reporter) PMID:28677525; (Nematoda Life Stage, in situ reporter) PMID:9685266; 2 more
- unc-17 (Vesicular acetylcholine transporter unc-17): (Nematoda Life Stage, in situ reporter) PMID:26705699
- unc-3 (Transcription factor unc-3): (Nematoda Life Stage, expression assay) PMID:31902393
- unc-4 (Homeobox protein unc-4): (L4 larva Ce, expression assay) PMID:32814896
- unc-53 (Adapter protein unc-53;Calponin-homology (CH) domain-containing protein): (Nematoda Life Stage, in situ reporter) PMID:12091307
- unc-62 (Homeobox protein unc-62): (L4 larva Ce, in situ reporter) PMID:32814896
- unc-8 (Degenerin unc-8): (Nematoda Life Stage, in situ reporter) PMID:33378642
- zfh-2 (Zinc Finger and Homeobox;Zinc finger homeobox protein 4;Zinc finger protein): (L4 larva Ce, expression assay) PMID:32814896
